GO0050892 intestinal absorption
Homo sapiens, miEAA, miRWalk GO mature

microRNAs (5):
hsa-let-7a-5p, hsa-miR-125b-5p, hsa-miR-26b-5p, hsa-miR-27b-3p, hsa-miR-335-5p
